CONGENITAL MYASTHENIC SYNDROME
Homo sapiens, Enrichr library ClinVar 2025

Set type: genes associated with a disease
Resource: https://www.ncbi.nlm.nih.gov/clinvar/

Genes (25):
- AGRN (agrin)
- ALG14 (ALG14 UDP-N-acetylglucosaminyltransferase subunit)
- ALG2 (ALG2 alpha-1,3/1,6-mannosyltransferase)
- CHRNA1 (cholinergic receptor nicotinic alpha 1 subunit)
- CHRNB1 (cholinergic receptor nicotinic beta 1 subunit)
- CHRND (cholinergic receptor nicotinic delta subunit)
- CHRNE (cholinergic receptor nicotinic epsilon subunit)
- COL13A1 (collagen type XIII alpha 1 chain)
- COLQ (collagen like tail subunit of asymmetric acetylcholinesterase)
- CORIN (corin, serine peptidase)
- DOK7 (docking protein 7)
- DPAGT1 (dolichyl-phosphate N-acetylglucosaminephosphotransferase 1)
- GFPT1 (glutamine--fructose-6-phosphate transaminase 1)
- HMBS (hydroxymethylbilane synthase)
- MINK1 (misshapen like kinase 1)
- MUSK (muscle associated receptor tyrosine kinase)
- RAPSN (receptor associated protein of the synapse)
- RYR1 (ryanodine receptor 1)
- SCN4A (sodium voltage-gated channel alpha subunit 4)
- SH2D3C (SH2 domain containing 3C)
- SLC18A3 (solute carrier family 18 member A3)
- SLC22A5 (solute carrier family 22 member 5)
- SLC5A7 (solute carrier family 5 member 7)
- SNAP25 (synaptosome associated protein 25)
- SYT2 (synaptotagmin 2)
